Negative Regulation of Cardiac Muscle Cell Apoptotic Process (GO:0010667)
Homo sapiens, Enrichr library GO Biological Process 2026

Set type: genes annotated to a Gene Ontology biological process
Resource: http://www.geneontology.org/

Genes (10):
ADRB2, ATP5IF1, GATA4, GPR35, HAND2, MDK, NKX2-5, NRG1, NUPR1, PPP1R10
